Organism: Homo sapiens
Source: ChEA3 tissue library, retina
Content: genes co-expressed with the factor in samples of this tissue

Co-expressed genes (300):
DUX4L9, UCN2, GREM1, FOXC2, TGFB1I1, GDF6, CSPG4, RPS9P1, WNT5B, PDLIM7, GAS6, NKX2-5, GPR176, TPM4, FHOD1, LMO7, CITED2, ITGA5, TNFRSF12A, PARVA, PTGER4, CCDC71L, AVEN, RASA3, MEGF6,
TMEM255B, LMNA, FOSL1, CREB3L1, FLOT1, LOC440461, PHLDA2, PDCD1LG2, ZYX, C12orf75, TWIST1, CTXN1, CKLF-CMTM1, TEAD3, WBP1LP2, APBB1IP, TPM2, VEGFC, RGS4, NEXN, CBR3, G6PD, MSRB3, S100A16, CD151,
MSMP, MMP2, SPOCD1, GALNT16, FHL2, AC037459.4, GS1-44D20.1, MYOF, TAGLN2, MLPH, TLN1, LRRC8E, CCN1, ARSJ, ILK, NIBAN2, VASP, CAVIN1, DYNLT4, SYNC, CAP1, VAMP5, DOK1, MYL6, GBP1,
SERPINE1, SRF, ANTXR2, PSMD4P1, AMIGO2, AXL, VCL, CCDC190, KRT81, GLIPR1, CALHM2, GOLGA8G, KCNIP3, STARD5, GJD3, ULBP2, TWIST2, FN1, EMP3, KLF2, ATP10A, STK17A, LRP12, DSTN, TRBV12-4,
ACTR3, FRMD6, CKAP4, CCDC85B, SH3RF1, TRIM8, RGS3, SEC24D, MSN, FAS, BAG3, RP11-321N4.5, RHBDF1, DYSF, GLIS1, RPL29P19, TPM1, UGDH, CFL1, FLNA, ARPC4, YBX1P2, TMEM165, CCM2, FAM20C,
CSPG4P13, ACTN4, HMX2, RP11-196G11.1, KLHL5, RSU1, RPSAP5, WDR1, TAX1BP3, TOR4A, PALM2AKAP2, FAM114A1, STBD1, CAPN2, YKT6, LGALS1, DCBLD1, SRPX, QSOX1, TRIM6-TRIM34, EHD2, CLIC4, SLC26A4, ADAMTSL1, CDKN2A,
ARPC1B, LIMS1, RPSAP9, RP11-1070B7.2, DRAP1, PYROXD2, ITGB5, SERPINE2, NGF, TRAM2, PLIN3, CD59, ANKRD1, GS1-393G12.13, IKBKG, TAGLN, CMKLR2, FOXA1, FAP, ERLIN1, PLS3, FADD, PLCB3, IKBKE, POLR2L,
RPS6KA2, STEAP3, CH507-42P11.8, MYL12A, GNAI2, CAV1, AL772307.1, GALNT2, ACTN1, STEAP1, STC2, CTB-63M22.1, ANXA2, OLFML2A, EVA1A, TMEM256-PLSCR3, SH3BP4, PLEKHN1, GBP3, YY2, SUN2, ZNF703, RRBP1, SPEG, CATSPERQ,
DAPK3, CPNE7, TNIP2, ZCCHC24, MOXD1, AHRR, IFNWP19, DLC1, CREB3L2, MAP2K3, INHBA, RP11-550F7.1, EIF2AK4, ARHGEF1, MT1E, XRCC6P2, REXO2, ITGB1, ARPC2, EVA1B, RP1-199J3.5, CHMP4B, LMNB2, RUNX2, ENTPD7,
MXRA8, NAT1, PVR, RRS1, PCED1B, MYL9, IKBKGP1, NMI, LZTS2, CCBE1, CDH13, ITGA3, DAB2, SHC3, FOXD1, TLR4, MEMO1P1, STK17B, STAT6, PLK2, CFAP45, CCDC102A, EIF5AP2, FOXE1, KCTD5,
PNPLA2, CDC37P1, CSRP1, BANK1, CHIC2, PPP1R14B, YBX1P10, CHPF2, CSF1, FKBP9, CTTN, ATP8B1, KCTD10, CLCF1, STING1, PPM1F, DLG1, HPS6, UBA7, IFNE, IGFBP7, ALG1L6P, ACTR2, FBXL8, TUBB6,
HTR1D, AP1S1, ARPC5, RPS15P5, AC010878.3, DADB-127H9.10, CEMIP, B3GNT9, TOMM34, ANO10, PLPP4, PLK3, PHLDA3, ARHGAP18, MBNL1, ETHE1, TOR1A, RALB, RP11-366M4.1, SRPX2, ADAT3, TMEM43, ARPC5L, RP11-598D12.4, WNK4

Transcription factor: NR0B1 (nuclear receptor subfamily 0 group B member 1)
